Organism: Xenopus tropicalis
Source: Gene Ontology annotations
Aspect: biological process
Evidence codes: IBA biological aspect of ancestor

Genes annotated directly (1):
- pagr1 (PAXIP1 associated glutamate-rich protein 1): involved in, IBA

GO term: positive regulation of intracellular estrogen receptor signaling pathway
Any process that activates or increases the frequency, rate or extent of the activity of an intracellular estrogen receptor signaling pathway.
Identifier: GO:0033148
Parent terms: is a positive regulation of intracellular steroid hormone receptor signaling pathway; is a regulation of intracellular estrogen receptor signaling pathway
Regulates: positively regulates estrogen receptor signaling pathway
